# MP_DISORGANIZED_PHOTORECEPTOR_OUTER_SEGMENT

Organism: Mus musculus
Source: MSigDB 2026.2.Mm, Mammalian Phenotype Ontology

derangement of the pattern of the photoreceptor region that is rich in the visual pigment rhodopsin

Members (35):
Pfdn5, Prph2, Bbs1, Rom1, Mfsd2a, Mfrp, Cerkl, Opn1sw, Rorb, Cngb3, Agpat3, Pcare, Ptpn6, Tubgcp4, Pde6g, Arl2bp, Lztfl1, Fam161a, Mertk, Bsg, Prom1, Clcn2, Cep78, Rp1, Cfh,
Rho, Rs1, Lca5, Rp2, Rpe65, Cd36, Bbs2, Rpgrip1, Clcn3, Atp8a2

Exact source: MP:0008586
